frontotemporal dementia and/or amyotrophic lateral sclerosis 7
Homo sapiens, Alliance of Genome Resources disease annotations

A frontotemporal dementia and/or amyotrophic lateral sclerosis that has material basis in heterozygous mutation in CHMP2B on 3p11.2.

Identifier: DOID:0111227
Synonyms: ALS17; ALS17 (FORMERLY); amyotrophic lateral sclerosis 17; AMYOTROPHIC LATERAL SCLEROSIS 17 (FORMERLY); amyotrophic lateral sclerosis type 17; CHMP2B-RELATED
Parent terms: is a Frontotemporal Dementia and/or Amyotrophic Lateral Sclerosis
Evidence codes: IAGP association of genotype and phenotype; IEA electronic annotation

Associated genes (2):
- CHMP2A (charged multivesicular body protein 2A): implicated via orthology, IEA based on DID4 (Sce)
- CHMP2B (charged multivesicular body protein 2B): implicated, IAGP
